# negative regulation of cell size (GO:0045792)

Organism: Drosophila melanogaster
Source: FlyEnrichr library GO Biological Process GeneRIF Predicted zscore
Set type: genes predicted for the term from their co-expression with genes already linked to it

Genes (60):
- Apc (APC-like)
- babo (baboon)
- bun (bunched)
- bves (bves)
- C3G (C3G guanyl-nucleotide exchange factor)
- CHES-1-like (Checkpoint suppressor 1-like)
- Crtc (CREB-regulated transcription coactivator)
- Csk (C-terminal Src kinase)
- DCP2 (Decapping protein 2)
- Deaf1 (Deformed epidermal autoregulatory factor-1)
- DIP2 (DISCO Interacting Protein 2)
- east (enhanced adult sensory threshold)
- EcR (Ecdysone receptor)
- enok (enoki mushroom)
- Fak (Focal adhesion kinase)
- fs(1)h (female sterile (1) homeotic)
- Ge-1 (Ge-1)
- HDAC4 (Histone deacetylase 4)
- hep (hemipterous)
- InR (Insulin-like receptor)
- Kdm2 (Lysine demethylase 2)
- kibra (kibra)
- kug (kugelei)
- kuz (kuzbanian)
- larp (La related protein)
- mahe (maheshvara)
- Map205 (Microtubule-associated protein 205)
- mask (multiple ankyrin repeats single KH domain)
- mld (molting defective)
- Mrtf (Myocardin-related transcription factor)
- msps (mini spindles)
- nej (nejire)
- par-1 (par-1)
- Patronin (patronin)
- PDZ-GEF (PDZ domain-containing guanine nucleotide exchange factor)
- pps (protein partner of snf)
- psq (pipsqueak)
- RasGAP1 (Ras GTPase activating protein 1)
- RhoGEF2 (Rho guanine nucleotide exchange factor 2)
- rictor (rapamycin-insensitive companion of Tor)
- rno (rhinoceros)
- robo1 (roundabout 1)
- Rok (Rho kinase)
- sd (scalloped)
- Sec16 (Secretory 16)
- shn (schnurri)
- Sik3 (Salt-inducible kinase 3)
- skd (skuld)
- Sos (Son of sevenless)
- spen (split ends)
- spg (sponge)
- tara (taranis)
- Tlk (Tousled-like kinase)
- trr (trithorax-related)
- Ubr3 (Ubr3 ubiquitin ligase)
- Unr (Upstream of N-ras)
- wdb (widerborst)
- wge (winged eye)
- Wnt5 (Wnt oncogene analog 5)
- wts (warts)
